# Chromaffin cells

Organism: Homo sapiens
Source: PanglaoDB
Organ: Adrenal glands
Germ layer: Mesoderm

Canonical markers (25):
AGRP, CACNA1D, CHGA, DOC2B, GJD2, IGF2, NCS1, NPY, NTRK1, P2RY1, PIK3C2A, PLAT, PLD1, PLD2, PNMT, RAPGEF2, SERPINE1, SLC12A2, SLC18A1, SLC18A2, SLC26A4, SNAP25, SNAPIN, STX1A, UNC13A
